Organism: Danio rerio
Source: FishEnrichr library GO Biological Process 2018
Set type: genes annotated to a Gene Ontology biological process

Genes (10):
- bcl2l10 (BCL2 like 10)
- casq1a (calsequestrin 1a)
- casq1b (calsequestrin 1b)
- casq2 (calsequestrin 2)
- gem (GTP binding protein overexpressed in skeletal muscle)
- rem1 (RAS (RAD and GEM)-like GTP-binding 1)
- rem2 (RAS (RAD and GEM)-like GTP binding 2)
- rrad (Ras-related associated with diabetes)
- tspan13a (tetraspanin 13a)
- tspan13b (tetraspanin 13b)

Gene list: regulation of calcium ion transmembrane transport (GO:1903169)
